GO term: peptide glutaryltransferase activity
Species: Danio rerio
Database: Gene Ontology annotations
Description: Catalysis of the reaction: glutaryl-CoA + L-lysyl-[protein] = CoA + H+ + N6-glutaryl-L-lysyl-[protein].
Identifier: GO:0106228
Parent terms: is a acyltransferase activity, transferring groups other than amino-acyl groups
Child terms with annotated genes: histone glutaryltransferase activity (1)
Aspect: molecular function
Evidence codes: IEA electronic annotation; ISS sequence or structural similarity

Genes annotated directly (1):
- kat2a (lysine acetyltransferase 2A): enables, ISS; IEA
